PMC4768069 F2
Homo sapiens, Enrichr library PFOCR Pathways 2023

Study: PMC4768069
Set type: genes read from a pathway figure of a published paper
Resource: https://pfocr.wikipathways.org/

Genes (9):
FAS TRADD TANK HTRA2 TRAF2 BID DAXX FADD DIABLO
